CCHamide-2 neuron
Drosophila melanogaster, Alliance of Genome Resources curated wild-type expression

Any neuron (FBbt:00005106) that is capable of some peptide hormone secretion (GO:0030072) and expresses CCHa2 (FBgn0038147).

Identifier: FBbt:00048299
Synonyms: CCHa2 neuron
Parent terms: is a peptidergic neuron; is a neurosecretory neuron

Genes expressed here (1):
- CCHa2 (CCHamide-2): (adult stage, in situ reporter) PMID:30799021
